Stress fiber
Homo sapiens, Enrichr library Jensen COMPARTMENTS

Set type: proteins located in a subcellular compartment
Resource: http://compartments.jensenlab.org/

Genes (45):
- ABLIM1 (actin binding LIM protein 1)
- ABLIM3 (actin binding LIM protein family member 3)
- ACTA1 (actin alpha 1, skeletal muscle)
- ACTN1 (actinin alpha 1)
- ACTN4 (actinin alpha 4)
- AMOT (angiomotin)
- CNN2 (calponin 2)
- CORO1B (coronin 1B)
- CYBA (cytochrome b-245 alpha chain)
- DAAM1 (dishevelled associated activator of morphogenesis 1)
- FBLIM1 (filamin binding LIM protein 1)
- FERMT2 (FERM domain containing kindlin 2)
- FHL3 (four and a half LIM domains 3)
- FLNB (filamin B)
- FSCN1 (fascin actin-bundling protein 1)
- ILK (integrin linked kinase)
- LIMA1 (LIM domain and actin binding 1)
- MICALL2 (MICAL like 2)
- MST1R (macrophage stimulating 1 receptor)
- MYH10 (myosin heavy chain 10)
- MYH14 (myosin heavy chain 14)
- MYH6 (myosin heavy chain 6)
- MYH7 (myosin heavy chain 7)
- MYH9 (myosin heavy chain 9)
- MYL12B (myosin light chain 12B)
- MYL9 (myosin light chain 9)
- MYLK (myosin light chain kinase)
- NOX4 (NADPH oxidase 4)
- PDLIM2 (PDZ and LIM domain 2)
- PDLIM7 (PDZ and LIM domain 7)
- PGM5 (phosphoglucomutase 5)
- PTK2 (protein tyrosine kinase 2)
- PXN (paxillin)
- SEPTIN11 (septin 11)
- SEPTIN12 (septin 12)
- SEPTIN7 (septin 7)
- SEPTIN9 (septin 9)
- SHROOM4 (shroom family member 4)
- SIPA1L3 (signal induced proliferation associated 1 like 3)
- SORBS1 (sorbin and SH3 domain containing 1)
- TPM1 (tropomyosin 1)
- TPM3 (tropomyosin 3)
- TPM4 (tropomyosin 4)
- VANGL2 (VANGL planar cell polarity protein 2)
- ZYX (zyxin)
